Gene set: PMC3541986-1746-6148-8-205-S1.xlsx-Up-regulated transcripts-Gene Symbol
Species: Homo sapiens
Database: Enrichr library Rummagene signatures
Study: PMC3541986
Set type: gene sets mined from supplementary tables of open-access papers
Resource: https://rummagene.com/

Labelled up (1487):
AAMP, AANAT, ABCA7, ABCA9, ABCC3, ABCC4, ABCC8, ABCC9, ABCG2, ABHD11, ABLIM2, ABRAXAS1, ACAA2, ACADM, ACADS, ACADSB, ACCSL, ACOX3, ACP2, ACSS1, ACTN1, ACTN2, ADAM10, ADAM11, ADAM20,
ADAM23, ADAMTS10, ADAMTS14, ADAMTS3, ADAMTS4, ADAMTSL4, ADARB2, ADCK2, ADCY3, ADCY5, ADCYAP1, ADGRA1, ADGRB1, ADGRD1, ADGRG1, ADGRG7, ADGRL4, ADGRV1, ADM, ADRA2A, AEN, AFDN, AFF2, AGAP1, AGBL5,
AGER, AHCY, AHSA1, AJM1, AK2, ALAD, ALAS1, ALDH16A1, ALDH1A3, ALK, ALKBH7, ALOX12, AMBRA1, ANGPTL1, ANKRD1, ANKRD13D, ANKRD34A, ANKRD35, ANKRD44, ANO2, ANTXR1, ANXA6, AOPEP, AP4M1, AP4S1,
APBA3, APBB2, APEX1, APOL1, APOL2, APOL3, APOL4, APOLD1, AQP1, AQP2, AQP6, ARAP2, ARAP3, ARFGEF1, ARHGAP25, ARHGAP31, ARHGAP35, ARHGDIA, ARHGDIG, ARHGEF18, ARHGEF38, ARID3C, ARID5B, ARIH2, ARL14,
ARSK, ARVCF, ASCC2, ASIP, ASNS, ASPHD1, ASTL, ATG13, ATP13A4, ATP1A1, ATP2C2, ATP5MF, ATP5MJ, ATP5PB, ATP5PF, ATP6V1B2, ATP8A2, ATP8B2, ATRIP, ATRX, B3GALT5, B3GAT1, BAALC, BAIAP2, BAIAP2L2,
BATF, BCAN, BCL7A, BCL9, BCO2, BCOR, BICDL2, BIRC5, BLVRB, BNIP2, BPTF, BRF2, BRPF3, BSX, BTAF1, BTBD8, BTK, C1QL1, C2CD3, C4A, C4B, C4B_2, C8G, CA3, CABP2,
CABP4, CABP5, CABP7, CACNA1B, CACNA1C, CACNA1G, CACNG2, CACNG3, CADM4, CALHM4, CAMK1G, CAMP, CAPRIN1, CARF, CASKIN2, CASP14, CASP2, CBFA2T2, CBLC, CBX8, CCAR2, CCDC13, CCDC15, CCDC152, CCDC198,
CCDC27, CCDC42, CCDC69, CCDC81, CCDC88C, CCL19, CCL20, CCL27, CCNK, CCNQ, CCPG1, CCR9, CD101, CD19, CD300LG, CD3D, CD4, CD72, CD80, CD9, CDC42BPA, CDC42EP2, CDCP1, CDH17, CDH24,
CDH6, CDH8, CDK15, CDK18, CDKL5, CDKN1C, CDR2L, CDX2, CEBPE, CELA1, CELA2A, CELA2B, CELF6, CENATAC, CEP112, CEP128, CEP152, CEP41, CEP57, CEP97, CERCAM, CES3, CES4A, CFAP20DC, CFAP210,
CFAP36, CFAP43, CGNL1, CHCHD10, CHCHD6, CHD3, CHD7, CHDH, CHML, CHRNA6, CHRNA9, CHST10, CHST12, CIDEA, CIZ1, CKB, CKMT2, CLASRP, CLCA2, CLCN2, CLCN3, CLDN1, CLEC18A, CLEC18B, CLEC18C,
CLSTN3, CMTM5, CNGA2, CNGB3, CNIH3, CNN2, CNTFR, CNTN2, CNTN5, CNTNAP4, CNTRL, COG7, COG8, COL28A1, COL6A3, COMMD4, COQ9, CORO2A, COX16, COX5A, COX6B2, COX6C, COXFA4, COXFA4L2, CPE,
CPEB1, CPLX4, CRCP, CREB3L3, CRMP1, CRNN, CROCC, CRYAB, CRYBA1, CRYGD, CSN2, CST11, CTBP1, CTLA4, CTU1, CTU2, CUL4A, CUL4B, CUX1, CUX2, CXCL17, CXCR5, CYP21A1P, CYP21A2, CYP27A1,
CYP4X1, CYTH3, CYTL1, DACH1, DACT1, DAPK2, DAXX, DCDC2B, DCLK3, DDIT3, DDX11, DDX11L8, DDX12P, DDX19A, DDX5, DECR2, DENND1A, DENND2D, DENND5A, DESI2, DGKG, DHRS4, DHRS4L1, DHRS4L2, DHTKD1,
DHX37, DHX57, DIO2, DIS3L2, DLAT, DLC1, DLL4, DMRT3, DMRTB1, DNAAF9, DNAH10, DNAH6, DNAH7, DNAH9, DNAI1, DNAJA3, DNAJC5B, DNAJC9, DNAL1, DNMT3A, DOCK4, DOK2, DPAGT1, DPF1, DPM3,
DPYSL5, DRC1, DSG3, DSTN, DTL, DTNBP1, DUSP16, DUSP19, E2F3, ECHDC2, ECRG4, EDAR, EDEM1, EDIL3, EFNA5, EGFL8, EHD4, EHMT1, EIF2AK4, EIF3F, EIF3L, EIF4E1B, ELMO2, ELMO3, ELMOD2,
ELP2, EMILIN1, ENDOU, ENOX1, ENPP4, ENTPD3, EP400, EPHA1, EPHA10, EPHA5, EPHA6, EPHA7, EPSTI1, ERC1, ERCC6, ERG, ERMAP, ERN1, ESF1, ESR2, ESX1, ETV3, EVC2, EXOC1, EXOC3L4,
EXOC8, F9, FABP5, FABP5P3, FABP9, FADD, FAH, FAM107A, FAM120C, FAM161B, FAM171B, FAM178B, FAM20C, FAM47E, FAM47E-STBD1, FAM81A, FAR2, FBN2, FBXL12, FBXO34, FBXO43, FBXO45, FBXO46, FBXW12, FDXACB1,
FEZ1, FGD1, FGF10, FGF12, FGF8, FHL1, FHOD3, FKBP11, FLG2, FLOT2, FNBP1L, FOSB, FOXI2, FOXM1, FRMPD4, FSCN1, FSCN2, FSIP1, FSTL4, FTSJ3, FUBP3, FXYD2, GAB1, GABARAP, GABBR2,
GABRA4, GABRD, GABRR2, GAL, GALNT13, GALNT6, GAN, GANAB, GARIN1B, GAS2L2, GAS6, GATA4, GATA6, GATB, GATD1, GBA2, GCG, GCM1, GCSH, GDF11, GEMIN5, GFOD1, GFRAL, GGT7, GHRL,
GID4, GIGYF1, GJA3, GJD3, GLG1, GLRA3, GMEB1, GNAI2, GNAS, GNAT2, GNRHR, GOLT1A, GPATCH1, GPD1, GPHA2, GPR119, GPR137B, GPR173, GPR176, GPR183, GPR37L1, GPR55, GPRC5A, GRAP, GRAPL,
GRB14, GRB7, GRIA3, GRIN3B, GRM8, GSG1L, GUCA1B, GZMB, GZMH, H1-0, HBA1, HBA2, HBE1, HBZ, HDAC7, HEATR6, HEPACAM, HEPHL1, HES1, HEY2, HHIP, HLF, HLTF, HOXB2, HOXC12,
HPSE2, HROB, HS2ST1, HSH2D, HSPA12A, HTATSF1, HTR1B, HTRA2, HTT, HYAL1, HYAL3, HYAL4, ID3, IER2, IFFO1, IFIH1, IFNA1, IFNA10, IFNA13, IFNA14, IFNA16, IFNA17, IFNA2, IFNA21, IFNA4,
IFNA5, IFNA6, IFNA7, IFNA8, IFNB1, IGBP1, IGBP1C, IKZF1, IL12RB1, IL20, IL36B, IL36R, IL4, IL4R, IL7, IMPA2, IMPDH1, INHBC, INO80B, INO80E, INSR, INVS, IP6K3, IPO9, IQSEC1,
ISL1, ISLR, ITCH, ITGA1, ITGA2, ITGA8, ITGAL, ITGB8, ITLN1, ITLN2, ITPA, IVD, JAG2, JAGN1, JMY, JUN, KAT6B, KATNIP, KCNA2, KCNAB1, KCNAB2, KCNC2, KCNE3, KCNE4, KCNH2,
KCNK7, KCNMB1, KCNMB4, KCNRG, KCNV1, KDM5A, KEL, KIAA0319, KIF27, KIF3C, KIF4A, KIF4B, KIF5C, KLF12, KLF3, KLHL18, KLHL41, KLK1, KLK15, KMT2A, KMT5B, KPNB1, KREMEN2, KRT15, KRT26,
KRT35, KRT4, KRT73, KRT78, KRT80, KRTCAP2, KSR2, L3MBTL3, LAD1, LAMA4, LAMB1, LAMC1, LAMTOR4, LARGE2, LARP4B, LARP6, LAS1L, LBH, LBX1, LCN9, LCT, LDHB, LENG1, LEO1, LEPROTL1,
LGALS3, LGI2, LHFPL4, LHFPL5, LHX5, LHX6, LIG3, LIMK2, LIN28B, LLGL1, LLPH, LOXHD1, LPAR3, LPIN3, LRCH1, LRFN2, LRP1B, LRRC25, LRRC66, LSM14B, LTB4R, LTB4R2, LTBP2, LTBR, LURAP1L,
LVRN, LYL1, LYN, LYSET, MACC1, MACF1, MADCAM1, MAGIX, MALT1, MAN1A2, MAP1B, MAP3K19, MAP4K2, MAP7D3, MAP9, MASP2, MATN1, MB, MBNL3, MCAM, MCM10, MCTP1, ME3, MECR, MED1,
MED11, MEIOC, MEN1, MEPE, MEST, METTL27, METTL2A, METTL2B, METTL4, MGAT3, MGLL, MIA3, MICAL2, MINK1, MIPOL1, MLX, MMP13, MOB3A, MOCS3, MOGAT2, MORN4, MOV10, MPDU1, MPND, MPP7,
MPPED2, MPZL1, MRAS, MRPL43, MRPS11, MRPS15, MRPS16, MRPS18A, MRPS24, MRPS30, MRPS33, MRRF, MS4A2, MSANTD4, MSH4, MSI2, MST1, MST1L, MST1R, MSX2, MT-ND4L, MTARC1, MTCL1, MTF2, MTFR1L,
MTMR11, MTR, MTSS2, MUC20, MYBPC1, MYH15, MYH4, MYH7, MYL2, MYL6B, MYLIP, MYLK, MYO16, MYO18B, MYO3B, MYO7B, MYO9B, MYOCD, MYOM2, MYOZ2, MYSM1, NAALADL1, NACAD, NADK2, NALCN,
NAPB, NAT9, NBEAL1, NCALD, NCAPH, NCBP3, NCF1, NCF1B, NCF1C, NCKIPSD, NCS1, NDRG4, NDUFAF4, NDUFB8, NDUFS6, NEB, NEIL2, NELFCD, NEUROD2, NIBAN1, NIPBL, NKAPL, NKD1, NKX2-3, NKX6-1,
NLRC3, NLRP3, NLRP6, NME7, NME9, NOS1, NOSTRIN, NOVA2, NOX1, NOX4, NPAS1, NPR2, NPVF, NQO2, NR2E3, NR6A1, NRBP2, NRG1, NRSN1, NRTN, NSD2, NSDHL, NTM, NTMT2, NTN1,
NTRK1, NUAK1, NUBP1, NUBP2, NUDT10, NUDT11, NUFIP1, NUMBL, NUP133, NUTM2A, NUTM2B, NUTM2D, NUTM2E, NUTM2F, NUTM2G, NXPH2, OAF, OAZ3, OBSCN, OCA2, OGA, OGFRL1, OMA1, OPA3, OPN4,
OPRK1, OR10T2, OR10W1, OR11A1, OR11H6, OR12D3, OR1E1, OR1E3, OR1F1, OR1F2P, OR1I1, OR1J1, OR1L4, OR1L6, OR2A1, OR2A42, OR2A5, OR2AG1, OR2AG2, OR2B11, OR2D2, OR2D3, OR2K2, OR2L13, OR2L2,
OR2L3, OR2L5, OR2L8, OR2W1, OR2W3, OR2Z1, OR4D1, OR4D10, OR4D5, OR4E2, OR4K1, OR51F1, OR52E4, OR52E5, OR52R1, OR56A5, OR5AN1, OR5AR1, OR5D18, OR6A2, OR6N1, OR6Y1, OR8B8, OR8G5, OR8H1,
OR8H2, OR8H3, OR9G4, OR9I1, OR9K2, OSBPL7, OTX1, OXGR1, P2RX2, P2RX3, P2RY1, P2RY12, P2RY14, P4HA3, P4HTM, PALD1, PAPPA2, PAPSS2, PAQR6, PARD3B, PARD6G, PARP4, PARPBP, PARS2, PAX9,
PBRM1, PBX1, PCCB, PCDH1, PCDH12, PCDH20, PCDH9, PCDHA13, PCDHGB1, PCM1, PCMTD2, PCSK6, PDCD5, PDE10A, PDE12, PDE6C, PDGFD, PDIA5, PDK3, PDLIM1, PDP1, PDZD9, PDZK1IP1, PEA15, PEBP1,
PEX26, PFAS, PGM2, PGR, PHETA2, PHEX, PHF2, PHF21B, PHF8, PHOX2A, PI4KA, PIAS1, PIGL, PIGM, PIK3C2B, PIK3IP1, PIK3R2, PIKFYVE, PIM2, PIMREG, PKDREJ, PLA2G2F, PLAUR, PLCB3, PLCE1,
PLCL1, PLEK2, PLEKHA2, PLEKHA7, PLEKHB2, PLEKHF1, PLEKHG6, PLXNB3, PMS2, PNMA2, PNPLA7, PNPLA8, PNPO, POFUT4, POLG2, POLR1G, POM121L2, POU2F2, POU4F2, PPBP, PPEF1, PPEF2, PPFIA1, PPFIA4, PPIL1,
PPM1L, PPP1R13B, PPP1R1A, PPP1R7, PPP2CA, PPP5C, PPRC1, PRDM12, PRDM13, PRDM5, PRDM6, PRG4, PRICKLE3, PRKAB1, PRKG2, PRL, PRPH, PRR35, PRRC2A, PRRG3, PRSS23, PSD2, PSEN1, PSMA3, PSMB10,
PSME1, PSTK, PTCH2, PTGDS, PTGR1, PTH2R, PTMS, PTPN7, PTPRS, PURA, QRFP, RAB3GAP2, RAB40C, RAB9B, RAD51B, RAD54L2, RADIL, RAG1, RALGAPA1, RALGPS1, RANBP3, RAP2B, RARB, RARG, RASGEF1A,
RASSF5, RB1, RBFOX3, RBM18, RBM28, RBM33, RBMX, RBMXL2, RBP7, RCOR2, RDH13, RDH16, RDM1, RECQL4, REP15, REST, RETN, REV1, REXO1, RFLNA, RGS6, RGS7BP, RHBDL1, RHBG, RHO,
RHOD, RHPN1, RIBC1, RIBC2, RIC3, RIMKLA, RIMS2, RIN1, RIPOR3, RNASEH1, RNASEL, RNF144A, RNF180, RNF32, RNPC3, ROBO4, ROCK2, ROM1, ROMO1, RPF2, RPGRIP1, RPH3A, RPH3AL, RPL12, RPL18A,
RPL27A, RPL34, RPL36A, RPL36AL, RPL4, RPLP1, RPS18, RPS26, RPS26P11, RPS7, RSPH1, RSPH10B, RSPH10B2, RSPH3, RSPH6A, RSPO2, RTEL1, RTKN2, RTN4IP1, RUNX1T1, RUVBL2, S100A10, S100Z, S1PR2, SALL1,
SAMD10, SAMD4B, SANBR, SASH1, SASH3, SCAMP5, SCN11A, SCN2B, SCNN1B, SDC3, SDHAF3, SDK1, SDK2, SEC14L2, SELL, SEMA4G, SEMA5B, SEMA6B, SEPTIN1, SERAC1, SERPINB3, SERPINB4, SERPINI2, SETBP1, SETMAR,
SF3B1, SFSWAP, SFTPD, SGIP1, SGO2, SGPP1, SH2D3C, SH3GL3, SHC2, SHCBP1L, SHPK, SHROOM3, SIK2, SIPA1, SIX5, SKIL, SLA2, SLC14A2, SLC15A2, SLC15A4, SLC16A4, SLC16A7, SLC17A8, SLC17A9, SLC18A2,
SLC1A5, SLC22A15, SLC22A3, SLC22A8, SLC24A3, SLC25A25, SLC25A4, SLC26A8, SLC34A2, SLC35C1, SLC35D3, SLC35E3, SLC35G1, SLC39A5, SLC44A4, SLC45A1, SLC45A3, SLC46A2, SLC50A1, SLC5A1, SLC6A1, SLC6A7, SLC7A5, SLC8A3, SLCO2A1,
SLCO3A1, SLITRK1, SMARCAL1, SMARCC2, SMC6, SMDT1, SMPD2, SMPDL3A, SNIP1, SNX20, SNX24, SOD3, SORL1, SP100, SP110, SP6, SPAG16, SPATA13, SPATA16, SPATS2, SPDEF, SPECC1L, SPEF2, SPHK1, SPHKAP,
SPN, SPNS1, SPTA1, SPTBN2, SPTBN4, SRGAP1, SRMS, SRPK2, SRRM4, SSC4D, SSRP1, SST, SSX2IP, ST18, ST8SIA1, ST8SIA4, STAB1, STAP2, STARD5, STAT2, STK16, STK39, STOML1, SULT1A1, SULT1A2,
SULT1A3, SULT1A4, SULT1C3, SULT1C4, SURF6, SVOP, SYDE1, SYNE3, SYNJ2, SYT10, SYT16, SYT4, SYTL3, TAAR8, TAB3, TANC1, TANC2, TANGO2, TAOK3, TARS3, TBC1D16, TBCE, TBPL2, TBX20, TBX21,
TCAIM, TCF15, TCF19, TDP1, TDP2, TEC, TECRL, TEDC2, TEK, TENM4, TFAP2A, TFAP2E, TFEC, TFR2, TGFB1I1, TGFB3, TGIF2, TGM7, THOC2, THSD4, TICAM1, TKT, TLE2, TLNRD1, TLR5,
TLR6, TLR7, TM7SF2, TMC1, TMC2, TMEM100, TMEM131, TMEM132A, TMEM132E, TMEM144, TMEM150B, TMEM151A, TMEM171, TMEM177, TMEM184B, TMEM42, TMEM59L, TMEM88, TMEM92, TMOD2, TMPRSS5, TMSB10, TMX4, TNFSF10, TNFSF15,
TNFSF8, TNIK, TNN, TNNI3, TNNT1, TNR, TNRC6A, TNS1, TNS2, TNS4, TOB2, TPM2, TRAF7, TRAIP, TRAK2, TRAP1, TRAPPC9, TREM1, TRERF1, TRIM2, TRIM52, TRIM68, TRIM71, TRIP12, TRIP6,
TRMT10A, TRMT13, TRPC1, TRPS1, TRUB1, TSC2, TSC22D1, TSPAN10, TSPAN15, TSPYL2, TSR1, TTC21A, TTF1, TTLL11, TTLL5, TTLL9, TTN, TTYH1, TTYH2, TUBA1B, TUFT1, TUT1, TUT7, TXNDC11, TXNDC16,
TYW2, UBASH3A, UFSP2, UGGT1, UGT3A1, UGT3A2, ULK2, UNC5B, UNK, UPP2, UQCRC2, URAD, URM1, UROD, USH2A, USP17L1, USP17L10, USP17L11, USP17L12, USP17L13, USP17L15, USP17L17, USP17L18, USP17L19, USP17L2,
USP17L20, USP17L21, USP17L22, USP17L24, USP17L25, USP17L26, USP17L27, USP17L28, USP17L29, USP17L3, USP17L30, USP17L4, USP17L5, USP17L6P, USP17L7, USP17L8, USP40, USP43, USP48, UVSSA, VNN1, VPS37B, VSIG10, VSIG2, VSIG8,
VTI1B, VWF, WDR45, WDR49, WDR82, WDR93, WFDC1, WIPI2, WIZ, WNK3, WNK4, WNT11, WNT5A, WNT9B, WSCD2, XDH, XKR6, XPA, XRCC6, XYLB, YES1, YRDC, YWHAB, YWHAE, ZBTB4,
ZBTB8A, ZC3H10, ZC3H14, ZC3H4, ZCCHC3, ZCCHC8, ZDHHC12, ZDHHC24, ZDHHC5, ZFYVE21, ZIC4, ZKSCAN3, ZKSCAN4, ZMAT5, ZMYND10, ZNF274, ZNF296, ZNF3, ZNF365, ZNF366, ZNF385B, ZNF428, ZNF486, ZNF506, ZNF512B,
ZNF569, ZNF574, ZNF593, ZNF618, ZNF679, ZNF710, ZNF722, ZNF735, ZSCAN2, ZSCAN4, ZYG11A, ZYX
